Organism: Danio rerio
Source: FishEnrichr library GO Biological Process GeneRIF
Set type: genes linked to the term through PubMed papers that mention both

Genes (12):
pitx2, nkx2.7, 192346, cul4b, efnb2a, tbx5a, cul4a, nucleolin, isl1a, nkx2-5, nrg1, notch1a

Gene set: regulation of cardiac chamber formation (GO:1901210)
